Organism: Homo sapiens
Source: Enrichr library PheWeb 2019
Set type: genes mapped to variants associated with a trait
Resource: http://pheweb.sph.umich.edu/

Genes (28):
TRIB1, IRF8, MGAM, ZNF648, ACTR8, SELENOK, IL17RB, RPS21, SLC10A2, WEE2, RBMS1, NCAM2, SFXN1, TSNARE1, RRAS2, TENM3, WDR72, RBBP8NL, LAMA5, RIOX2, ITGB6, MEOX2, EXPH5, CABLES2, VEGFC,
SLC28A1, SORCS2, SPRY2

Gene set: Vitamin deficiency
